microRNA set: Models, Neurological
Species: Mus musculus
Database: miEAA, MNDR mature

microRNAs (1):
mmu-miR-135b-5p
